microRNA: rno-miR-291a-5p
Species: Rattus norvegicus
Database: miRDB v6.0
Method: targets predicted by MirTarget, scored from 50 to 100; a score above 80 is most likely real

Predicted targets, score 80 to 90 (54):
- Agpat5 (1-acylglycerol-3-phosphate O-acyltransferase 5)
- Ankib1 (ankyrin repeat and IBR domain containing 1)
- Bcar3 (BCAR3 adaptor protein, NSP family member)
- Bcl2l11 (Bcl2-like 11)
- C19h1orf198 (similar to human chromosome 1 open reading frame 198)
- Cacna1b (calcium voltage-gated channel subunit alpha1 B)
- Cacul1 (CDK2-associated, cullin domain 1)
- Cdkn2c (cyclin-dependent kinase inhibitor 2C)
- Cemip2 (cell migration inducing hyaluronidase 2)
- Cggbp1 (CGG triplet repeat binding protein 1)
- Clock (clock circadian regulator)
- Cmpk1 (cytidine/uridine monophosphate kinase 1)
- Cxadr (CXADR cell adhesion molecule)
- Cyp51 (cytochrome P450, family 51)
- Dlgap5 (DLG associated protein 5)
- Dpyd (dihydropyrimidine dehydrogenase)
- Ebf3 (EBF transcription factor 3)
- Fam163a (family with sequence similarity 163, member A)
- Fkrp (fukutin related protein)
- Gatad2b (GATA zinc finger domain containing 2B)
- Gpbp1 (GC-rich promoter binding protein 1)
- Gpr158 (G protein-coupled receptor 158)
- Gria3 (glutamate ionotropic receptor AMPA type subunit 3)
- Has2 (hyaluronan synthase 2)
- Hectd2 (HECT domain E3 ubiquitin protein ligase 2)
- Hnrnpm (heterogeneous nuclear ribonucleoprotein M)
- Ift25 (intraflagellar transport 25)
- Katna1 (katanin catalytic subunit A1)
- Klhl28 (kelch-like family member 28)
- Krit1 (KRIT1, ankyrin repeat containing)
- Lsm14a (LSM14A mRNA processing body assembly factor)
- Ltbp1 (latent transforming growth factor beta binding protein 1)
- Mesd (mesoderm development LRP chaperone)
- Nckap1 (NCK-associated protein 1)
- Nhs (NHS actin remodeling regulator)
- Nhsl3 (NHS like 3)
- Nsmce2 (NSE2 SUMO ligase component of SMC5/6 complex)
- Otud7b (OTU deubiquitinase 7B)
- Pabir2 (PABIR family member 2)
- Ppcdc (phosphopantothenoylcysteine decarboxylase)
- Prdm11 (PR/SET domain 11)
- Rab21 (RAB21, member RAS oncogene family)
- Rab28 (RAB28, member RAS oncogene family)
- Sptssa (serine palmitoyltransferase, small subunit A)
- Srsf11 (serine and arginine rich splicing factor 11)
- Tent4a (terminal nucleotidyltransferase 4A)
- Tmed5 (transmembrane p24 trafficking protein 5)
- Tnfaip8 (TNF alpha induced protein 8)
- Tnfsf4 (TNF superfamily member 4)
- Tp73 (tumor protein p73)
- Ttc13 (tetratricopeptide repeat domain 13)
- Ubqln2 (ubiquilin 2)
- Wdr26 (WD repeat domain 26)
- Zmiz1 (zinc finger, MIZ-type containing 1)

Predicted targets, score 90 to 100 (21):
- Acsl4 (acyl-CoA synthetase long-chain family member 4)
- Cks1b (CDC28 protein kinase regulatory subunit 1B)
- Cox17 (cytochrome c oxidase copper chaperone COX17)
- Cry1 (cryptochrome circadian regulator 1)
- Cse1l (chromosome segregation 1 like)
- Eif1ax (eukaryotic translation initiation factor 1A, X-linked)
- Fam120a (family with sequence similarity 120 member A)
- Gosr1 (golgi SNAP receptor complex member 1)
- Kbtbd2 (kelch repeat and BTB domain containing 2)
- Mad2l1 (mitotic arrest deficient 2 like 1)
- Myzap (myocardial zonula adherens protein)
- Nup93 (nucleoporin 93)
- Pcdh20 (protocadherin 20)
- Rp2 (RP2 activator of ARL3 GTPase)
- Sestd1 (SEC14 and spectrin domain containing 1)
- Siral2 (SIR2 antiphage like 2)
- Taf5 (TATA-box binding protein associated factor 5)
- Tmem106b (transmembrane protein 106B)
- Tmem39b (transmembrane protein 39b)
- Vopp1 (VOPP1 WW domain binding protein)
- Wipf1 (WAS/WASL interacting protein family, member 1)

Transcript models since retired from RefSeq, score 80 or more (1):
- NM_001108994
